# astrocyte cell migration (GO:0043615)

Organism: Mus musculus
Source: miEAA, GO Annotations indirect mature

microRNAs (10):
- mmu-let-7b-5p
- mmu-miR-122-5p
- mmu-miR-1955-3p
- mmu-miR-26a-5p
- mmu-miR-301b-3p
- mmu-miR-3083-5p
- mmu-miR-33-5p
- mmu-miR-3968
- mmu-miR-3971
- mmu-miR-690
